Organism: Homo sapiens
Source: Alliance of Genome Resources disease annotations
Evidence codes: IAGP association of genotype and phenotype

Associated genes (3):
- COL6A3 (collagen type VI alpha 3 chain): implicated, IAGP PMID:35642741
- DDB1 (damage specific DNA binding protein 1): implicated, IAGP PMID:35642741
- NDUFA11 (NADH:ubiquinone oxidoreductase subunit A11): implicated, IAGP PMID:35642741

Further genes annotated to more specific terms (83):
AIFM1, ANKK1, AP4E1, APTX, ARPC4, CACNA1C, CACNA1I, CCT3, CHD3, CNOT1, CNTNAP2, DCDC2, DCLK1, DCLK2, DCX, DHX30, DIAPH1, DIAPH2, DIAPH3, DNAAF4, DRD2, DRD4, DSCAML1, EEF1D, ELAVL4,
F5, FBXW7, FDXR, FLVCR1, FOXP1, FOXP2, GABBR1, GAMT, GATM, GNAI1, GON4L, GRIA2, IKBKG, IL1RN, INPP4A, MADD, MED16, MEF2C, MEIS2, NAV3, NTNG2, ORAI1, OTOF, PIK3R5, PNKP,
POLG, PRPS1, PRPS1L1, PRPSAP1, PRPSAP2, RNF168, RNU4-2, SEL1L, SETD1A, SETD1B, SETX, SLC6A4, SMG9, STIM1, SYN1, TAF8, TANC1, TANC2, THUMPD1, TIAM1, TIAM2, TIMM13, TIMM8A, TIMM8B, TM4SF20,
TMEM43, TNPO1, TNPO2, TNRC6B, UBE4A, YWHAZ, ZC4H2, ZNF142

Disease: communication disorder
A specific developmental disorder that involves specific developmental disorders of speech and language.
Identifier: DOID:2033
Synonyms: Acquired Communication Disorder; acquired communication disorders; Childhood Communication Disorder; childhood communication disorders; Communication Disabilities; Communication Disability
Parent terms: is a specific developmental disorder; is a Neurobehavioral Manifestations; is a Neurodevelopmental Disorders
Child terms with annotated genes: agnosia (24); learning disability (16); speech disorder (20); language disorder (37)
